17952122-GeneList
Homo sapiens, Harmonizome dataset GeneSigDB Published Gene Signatures

Study: PMID:17952122
Link: http://genesigdb.org/genesigdb/signaturedetail.jsp?signatureId=17952122-GeneList
Set type: PubMedID
Association: gene-PubMedID associations by PubMedID of publication reporting gene signature
Measurement: association by data aggregation

Genes (562):
PIKFYVE, CD52, GSDME, ABAT, CRNKL1, SPARC, STK4, TOP2A, ASAH1, IFI44L, SCGB2A2, COL1A2, FCMR, POU2AF1, MCM5, NMT2, CPE, ST6GAL1, COL12A1, HOXD10, ACAP2, PMAIP1, PAM, CCN2, PPP3CA,
NUP88, LPXN, CCL8, ECM2, SAT1, KRT6B, KLF2, BCL11A, DOCK11, COL5A2, TAGLN, HBB, PLAC8, ITSN2, SLC26A7, NPAT, BBOX1, PTPRC, FTH1, ANKRD12, VSNL1, ITGB6, LRRC15, RRAS2, RAB29,
PALM2AKAP2, SPTSSA, ZFYVE21, PDGFRA, GAS6, CA12, ALG13, SDC1, MEOX2, ARHGAP45, AKAP11, FNBP1, ZSCAN18, COCH, TIMP2, RBM39, TP53INP1, SLIRP, WWTR1, PROS1, RNF6, ADD3, PUM2, PHLDB2, LGALS3,
STEAP1, FNDC1, ADAM12, ITGBL1, SMARCA4, ANXA1, DST, PAX5, FZD7, SCOC, SRPX, SELL, C1orf21, LGALS1, CLDN8, CELF2, THRSP, CCL19, IGF1, JMY, RPS16, ELF1, DHRS2, SPON2, BANK1,
PDE3B, HPGDS, SETD2, CD48, JARID2, SPARCL1, USP15, PTN, RRM2, RAP2C, PDGFA, RCN1, MBD4, IL7R, NUAK2, IFT20, TWIST1, PALLD, MME, ASPH, PSMD5, SUZ12, SLC7A1, CXCL9, GSTM3,
PLS3, PCDH18, GZMK, ENTPD1, RFTN1, FAT1, ISG20, FKBP5, NUP62, SGCB, EIF3F, BIRC3, PIP4K2A, DOK5, MXRA8, ANP32A, LCK, NR4A2, IFIT1, SKAP2, RBP7, PRKACB, SMOC2, CFI, SCG5,
MXRA5, EXOC8, SF3A1, ADH1B, DYRK1A, FCHSD2, SLC38A1, RND3, NUSAP1, SEPTIN11, GCH1, JAG1, NAMPTP1, GINS2, RBM15, NTN4, INPP4A, ATP8A1, CDKN1C, LY86, TXNIP, GPR18, CYLD, PFN2, THBS2,
HLA-F, CEP15, CYFIP2, KCNJ2, LUM, XIST, MBP, VTCN1, CCR7, ASPN, MYLK, RIPOR2, LNPEP, EDNRA, SEPTIN9, FN1, SCGB1D2, SNORD68, PTGFRN, ETV1, LDLRAD4, LBR, LAPTM4B, SAMSN1, PIK3AP1,
GPM6B, TAC1, PDGFD, DCN, BTAF1, ODC1, COL3A1, DKK3, HLA-C, MMP2, GAS1, TBL1X, LY75, TACSTD2, S100A2, PXDN, REEP1, ZEB1, DUSP1, CXCR4, ATF3, HNMT, IGFBP3, LTA4H, CD3D,
TOX3, CHRDL1, PPP1R18, AKR1C3, UGCG, LAMB1, TNFAIP3, HLA-B, S100A8, DAAM1, TACC1, SLC40A1, EVI2B, MMP9, UBAP2, PLXDC2, CXADR, LAMP2, CXCL13, TNFSF13B, COL6A3, IRAK1BP1, MIDEAS, TFPI, GSTO1,
TPD52L1, F13A1, NCOA3, DOCK10, BTG1, PRRX1, P2RX5, BCL2, SPATS2L, NBL1, HLA-DQB1, SORL1, UBE2G1, RASGRP1, PTGER4, RIN2, MGST1, ARHGEF40, RARRES1, ILF3, DTL, LRRK1, ZMIZ2, C1R, GREM1,
TCF7L2, ACTR3, CLGN, PSMF1, CNN3, CR2, CCN1, BCL11B, PDGFRL, FBLN1, BOC, WNT2, NRIP1, COL6A1, HIGD1A, PLAAT3, IRAG2, OLFML3, FSTL1, IGSF3, CTHRC1, CPA3, FRYL, MTDH, AIM2,
NUAK1, HBA1, LTF, HCLS1, FGFR2, CYB5A, ADA2, SLC39A10, IRX2, PPP2R5C, LOX, SP100, ANKH, GCSH, OMD, C3, A2M, ARHGEF18, DYNLT1, TPM1, PCDH7, TAGAP, GNG2, RRP1B, MMP7,
NUP50, TNN, HTRA1, STAT1, STAP1, LRRC17, AQP3, MSI2, KDM4B, RESF1, ERO1A, SFRP4, IRF8, MBNL1, NOX4, TRAF5, BCAT1, SCNN1A, ETS1, GIMAP6, MRC2, GABARAPL3, PDGFC, VCAN, GLCCI1,
PRKD3, COL1A1, RBPMS, CLDN11, SPON1, ZNF207, PNMA8A, CBFB, COL8A1, CADM1, VPS13C, MMP3, RAPGEF6, CD83, CASP2, KRT14, SNX7, SEPTIN6, NQO1, RAB23, TNFAIP6, SPP1, PELI1, ANXA2, PLCG2,
FOSB, F2RL2, SYNRG, MS4A6A, TNFSF11, TRAF3IP3, SOX9, PRDX4, PIP, MTSS1, RAB8B, LAMP3, KIF2A, ADAMDEC1, GPNMB, HDAC1, SLC39A8, CD53, TM4SF1, CHN1, AZGP1, COL10A1, LEF1, CYP4Z1, KANK2,
TCEAL9, SART3, PRICKLE1, EFEMP1, MS4A1, CAV1, CLDN1, PPIC, SYNM, GPR171, CDH11, LAT, IFITM1, CSK, ELF4, PLEKHA2, USP7, CYP1B1, DMXL2, ANTXR1, TRIL, TMEM45A, KPNB1, PHF20, ADCY7,
SNAI2, NREP, SON, FMO1, EPHA3, ANP32B, SP110, FDCSP, TNFAIP8, HLA-DRB1, VCAM1, COL14A1, SEC16A, MRPL13, CRISPLD2, MFAP5, PSIP1, CAV2, GEM, PLAT, PTGDS, HLA-E, FBXO32, PIK3CD, OSBPL8,
SERPINB9, SP140L, NDUFB1, TUBA1A, HEPH, JAK1, RASGRP3, PHC3, IQGAP2, FAP, ERBIN, CYTIP, PDE7A, C1S, KAT6A, MICB, DIO2, SEL1L3, KIT, FOXA1, ZIM2, RBM12, OGN, UCP2, BPTF,
STK17B, LPIN1, MAP3K4, VMP1, CSF2RB, GRK3, HLA-DMA, SERPINA3, KAT2B, SGK1, DYRK2, HEY1, MAL, PROM1, SERPINB5, C4B, PDE4B, H2AC6, DUSP6, MGP, ARAP2, IGHM, NELL2, STK17A, FST,
CRLF3, FERMT2, CTSK, LAPTM5, COL5A1, JUN, MDFIC, SFRP2, COL4A3, NR3C1, SATB1, AUTS2, RGS4, CNIH4, POSTN, PSMB9, ACTA2, TRIM22, RAB31, GLS, IL33, CXCL10, PTER, MYCBP2, CYBRD1,
MEF2C, CYP2B6, C7, TCF4, S100P, RUBCNL, RASGEF1B, APOD, ENPP1, PMP22, ADAMTS5, CHI3L1, PRKCB, EIF3A, SULF1, COL11A1, SLIT2, ANGPTL2, NNMT, C3AR1, GRB2, GULP1, ADGRG2, EDIL3, EMCN,
PIAS1, SNORA21, SFN, PON2, MMP1, TAP2, NID2, RGS2, BLNK, BTN3A3, CALD1, PCOLCE
